GO term: Nem1-Spo7 phosphatase complex
Species: Canis lupus familiaris
Database: Gene Ontology annotations
Description: A protein serine/threonine phosphatase complex that is involved in nuclear envelope organization, and contains proteins known in budding yeast as Nem1p and Spo7p.
Identifier: GO:0071595
Parent terms: is a protein serine/threonine phosphatase complex; is a membrane protein complex; part of nuclear outer membrane-endoplasmic reticulum membrane network
Aspect: cellular component
Evidence codes: IBA biological aspect of ancestor; IEA electronic annotation

Genes annotated directly (2):
- CNEP1R1 (CTD nuclear envelope phosphatase 1 regulatory subunit 1): part of, IEA; IBA
- CTDNEP1 (CTD nuclear envelope phosphatase 1): part of, IEA
